# Brown-Vialetto-Van Laere syndrome 2

Organism: Rattus norvegicus
Source: Alliance of Genome Resources disease annotations
Evidence codes: IEA electronic annotation

A Brown-Vialetto-Van Laere syndrome that is characterized by early childhood onset of sensorineural deafness, bulbar dysfunction, and severe diffuse muscle weakness and wasting of the upper and lower limbs and axial muscles, resulting in respiratory insufficiency and that has material basis in homozygous or compound heterozygous mutation in the SLC52A2 gene on chromosome 8q24.

Associated genes (1):
- Slc52a2 (solute carrier family 52 member 2): implicated via orthology, IEA based on SLC52A2 (Hsa)

Identifier: DOID:0080786
Synonyms: BVVLS2; riboflavin transporter deficiency, type 2; RTD2; SCABD2; spinocerebellar ataxia with blindness and deafness 2
Parent terms: is a Brown-Vialetto-Van Laere syndrome; is a autosomal recessive disease
